Organism: Homo sapiens
Source: Harmonizome dataset COMPARTMENTS Text-mining Protein Localization Evidence Scores 2025
Set type: cellular component
Association: protein-cellular component associations from automated text-mining of biomedical literature
Measurement: association by text-mining

Genes (199):
LRRC58, PIWIL4, PIWIL1, NMRAL1, CDHR1, SMOC1, ZNFX1, CALB2, NPEPL1, GCNA, PVALB, MINDY4, SORD, CATSPERG, DENND10, SPOCK1, SCN2A, SIDT1, MBD3L1, CATSPERE, ETF1, TBX2, MACO1, ZC3H15, DICER1,
MTPN, CWH43, ANKS4B, GRIA2, SPARCL1, TRDMT1, FRRS1, MBD3L2, TLL2, SCPEP1, STYXL1, KAT6B, DRC9, NME6, CALB1, ARHGAP39, KCND2, AKAP17A, ABCC4, DEF6, DRG2, GAD2, MDFIC, QTRT1, STK17A,
NPAS1, NAA35, CCT2, PCDH12, PROX1, NIM1K, CATSPERB, CEND1, TRHDE, NRDE2, TBC1D2B, HID1, SP3, NSUN2, TRMT10A, NCAPH2, CPNE3, CPZ, HNRNPA2B1, KPNA5, CAMTA2, CDHR5, NOG, CACTIN, APOBEC3B,
LINS1, SMU1, INHBE, GPHRA, SLC18A3, FRRS1L, DCTD, NANOS1, NPAS3, CDHR2, NBAS, PCDH15, NANOGP8, SDF4, MOK, GUCY1B1, KCP, VAX1, TERB1, SPAM1, PDE9A, CNDP1, CDIP1, SCAMP2, SOX3,
HCN3, WNK3, SH2D3C, GPHN, FBLN7, CDH20, RPL15, TLL1, SIDT2, CORT, HTR1E, ADAR, CTNNB1, MNS1, GRHL1, PUS7, HSP90B1, PUM3, ANKRD49, SCN7A, UCN2, CHN1, STRC, SELENOM, SCN11A,
COG5, XIRP2, ATE1, HSPA4, SUSD2, USH1G, NOL3, SLC32A1, PRSS12, PPP1R3B, YBX1, HSD17B8, ADRA2C, HPGDS, CHL1, HPCA, SIX1, ARX, NKX2-3, NPEPPS, LECT2, DBR1, OTUB2, SNF8, GRK7,
TDRD1, CD9, TAX1BP3, TEX11, RAB2A, SPEG, NBEA, CACNB4, ZFP57, RXRB, FGFRL1, CDH19, VARS2, OPN1MW3, GATAD2B, PDE7A, EXTL3, TFCP2L1, LIM2, PI16, ITPKB, NASP, PLS1, RAD54L, GTPBP4,
FBF1, TRPC3, RNASEL, GDNF, SLC30A2, SVIL, MTRR, TSPAN7, CHRDL1, PHACTR1, MSL3, GAD1, PLEKHF1, GPLD1, CLN6, RNASET2, SST, APOBEC3G, HYDIN, CRYGC, SCN8A, RRAS2, RPS28, CNMD

Gene list: Gemmule
Spine-like process found on some neurons, e.g., periglomerular cells of olfactory cortex. (Gene Ontology, GO_0097463)
Link: http://amigo.geneontology.org/amigo/term/GO:0097463
